Organism: Homo sapiens
Source: Harmonizome dataset HPO Gene-Disease Associations
Set type: phenotype
Association: gene-phenotype associations by mapping disease genes to disease phenotypes
Measurement: association by data aggregation

Genes (10):
- COL1A1 (collagen type I alpha 1 chain)
- COL1A2 (collagen type I alpha 2 chain)
- CRTAP (cartilage associated protein)
- DHCR7 (7-dehydrocholesterol reductase)
- KLHL41 (kelch like family member 41)
- MKS1 (MKS transition zone complex subunit 1)
- MYH3 (myosin heavy chain 3)
- ORC1 (origin recognition complex subunit 1)
- PEX1 (peroxisomal biogenesis factor 1)
- SLC26A2 (solute carrier family 26 member 2)

Set: breech presentation
A position of the fetus at delivery in which the fetus enters the birth canal with the buttocks or feet first. (Human Phenotype Ontology, HP_0001623)
Link: http://compbio.charite.de/hpoweb/showterm?id=HP:0001623
